slc30a8
Homo sapiens, Harmonizome dataset GeneRIF Biological Term Annotations

Set type: biological term
Association: gene-biological term associations from literature-supported statements describing functions of genes
Measurement: association by literature curation

Genes (19):
PROX1 IGFBP2 MADD IGF2BP2 CDKAL1 CAMK1D KCNQ1 SLC30A8 KIF11 CDKN2A CDC123 HHEX CDKN2B TCF7L2 PPARG FTO KCNJ11 HLA-DQA1 IDE
